Organism: Homo sapiens
Source: Enrichr library Orphanet Augmented 2021
Set type: genes associated with a disease
Resource: http://www.orphadata.org/

Genes (101):
AAAS, ABCA7, AC093838, ADCK5, ANKZF1, B3GAT3, B4GALT3, BCS1L, C10orf95, C14orf93, CCDC22, CCDC78, CCHCR1, CDK5RAP3, CDPF1, CFAP119, CHKB, COG4, COQ8B, CXXC1, DALRD3, DCAF15, DHPS, DHRS13, DMAP1,
DPH7, DXO, FASTK, FBXL6, GALT, GLI4, HMBS, HSD17B8, INTS11, KIF22, LRRC45, MCRS1, METTL17, METTL25B, MIIP, MKS1, MOGS, MSTO1, MTX1, MUS81, MUTYH, NAA80, NAT9, NDUFV1, NHLRC4,
NPRL2, NSUN5P2, OGFOD2, OXLD1, PAXX, PCED1A, PEX16, PEX6, PGAP2, PHKG2, PIGQ, PIH1D1, PPIL2, PPOX, PRMT7, QARS, QTRT1, RCE1, RFXANK, RHOT2, SARS2, SCRN2, SDR39U1, SGSM3, SKIC2,
SMPD2, STK11IP, TAFAZZIN, TARBP2, TMCO6, TOP3B, TRAPPC6A, TRMT1, TRMT2A, TUT1, UBL7, UCKL1, ULK3, USP21, VPS16, WASH3P, WASH7P, WASHC1, WDR6, WRAP53, WRAP73, YJU2B, ZBTB48, ZNF446, ZNF692,
ZNF76

Gene set: Porphyria variegata ORPHA:79473
